Organism: Mus musculus
Source: miEAA, GO Annotations indirect mature

microRNAs (11):
- mmu-miR-124-3p
- mmu-miR-124-5p
- mmu-miR-145a-5p
- mmu-miR-155-5p
- mmu-miR-17-5p
- mmu-miR-202-3p
- mmu-miR-202-5p
- mmu-miR-20a-5p
- mmu-miR-343
- mmu-miR-3473c
- mmu-miR-712-5p

microRNA set: ureter urothelium development (GO:0072190)
